Pathway: phosphoinositide metabolic pathway
Species: Rattus norvegicus
Database: Rat Genome Database Pathway Ontology annotations
Description: Reversible phosphorylation of phosphatidylinositol at the 3, 4, and/or 5 position of the inositol ring with one or more phosphate groups by the action of phosphatidylinositol kinases and phosphatases gives rise to several different phosphoinositides (PIs) whose various distribution is important to cellular membrane identity. PIs are involved in various transport and trafficking, signaling and metabolic pathways. As such, alteration of PIs metabolism is implicated in a wide range of human diseases.
Identifier: PW:0002418
Parent terms: is a phosphatidylinositol metabolic pathway
Evidence codes: ISO sequence orthology

Genes annotated directly: ISO from SMPDB (23):
Pik3ca Synj1 Pik3c2a Pik3cd Egfr Inpp5e Pik3r4 Vac14 Erbb2 Fig4 Cdipt Inpp5d Pik3c3 Pik3r1 Becn1 Pikfyve Pten Pip5k1a Pi4ka Plcb1 Ambra1 Pip4k2a Inpp4b
